Cell type: Macrophage, Nerve
Species: Mus musculus
Database: CellMarker 2.0
Cell Ontology: CL:0000235
Papers: Profiling sensory neuron microenvironment after peripheral and central axon injury reveals key pathways for neural repair. eLife 2021 (PMID 34586065)
Tissue: Nerve
Condition: normal

Marker genes (5):
- Iba1 (induction of brown adipocytes 1): experiment (PMID 34586065)
- Aif1 (allograft inflammatory factor 1): experiment (PMID 34586065)
- Cx3cr1 (C-X3-C motif chemokine receptor 1): experiment (PMID 34586065)
- Cd68 (CD68 antigen): experiment (PMID 34586065)
- Adgre1 (adhesion G protein-coupled receptor E1): reported as Emr1; experiment (PMID 34586065)
